Organism: Homo sapiens
Source: PTMsigDB
Category: kinase substrate sites from in vitro kinase-to-phosphosite screens

Substrates and sites (126):
- ACTB (actin beta): S365
- ACTR1A (actin related protein 1A): S18
- AKT1S1 (AKT1 substrate 1): S81
- ALDOA (aldolase, fructose-bisphosphate A): T49
- ALDOC (aldolase, fructose-bisphosphate C): S36
- ANAPC1 (anaphase promoting complex subunit 1): S355; S362
- ANXA1 (annexin A1): S170; S173
- ANXA2 (annexin A2): S134; T163
- ANXA3 (annexin A3): S21
- ATIC (5-aminoimidazole-4-carboxamide ribonucleotide formyltransferase/IMP cyclohydrolase): S449
- C1QBP (complement C1q binding protein): S205
- CALD1 (caldesmon 1): S123
- CALR (calreticulin): S195
- CALU (calumenin): S69
- CARHSP1 (calcium regulated heat stable protein 1): S30; S32
- CARS1 (cysteinyl-tRNA synthetase 1): S388
- CCT2 (chaperonin containing TCP1 subunit 2): T474
- CCT8 (chaperonin containing TCP1 subunit 8): S143
- CD99 (CD99 molecule (Xg blood group)): S168
- CHMP5 (charged multivesicular body protein 5): S86
- CIAO2B (cytosolic iron-sulfur assembly component 2B): S40
- CKB (creatine kinase B): S128
- CLIC1 (CLIC family member 1): S163
- CLINT1 (clathrin interactor 1): T271
- CLTA (clathrin light chain A): S123; T127
- CLTC (clathrin heavy chain): S886
- CTNNA1 (catenin alpha 1): S295; S668
- CTNND1 (catenin delta 1): S11
- CYCS (cytochrome c, somatic): S48
- DDX54 (DEAD-box helicase 54): S644
- EIF3B (eukaryotic translation initiation factor 3 subunit B): S185
- EIF3D (eukaryotic translation initiation factor 3 subunit D): S256
- EIF4B (eukaryotic translation initiation factor 4B): S406
- EIF4H (eukaryotic translation initiation factor 4H): S14
- EIF5A (eukaryotic translation initiation factor 5A): T17
- EPRS1 (glutamyl-prolyl-tRNA synthetase 1): S750; S886
- FASN (fatty acid synthase): S265; T262
- FEN1 (flap structure-specific endonuclease 1): S229
- FUBP1 (far upstream element binding protein 1): S52
- GANAB (glucosidase II alpha subunit): S916
- GAPDH (glyceraldehyde-3-phosphate dehydrogenase): S148; T154
- GPI (glucose-6-phosphate isomerase): T250
- GPS1 (G protein pathway suppressor 1): S479
- GRIPAP1 (GRIP1 associated protein 1): S635
- HBS1L (HBS1 like translational GTPase): S67
- HNRNPA2B1 (heterogeneous nuclear ribonucleoprotein A2/B1): S198
- HNRNPF (heterogeneous nuclear ribonucleoprotein F): S107
- HSP90AB1 (heat shock protein 90 alpha family class B member 1): S164
- HSP90B1 (heat shock protein 90 beta family member 1): S439; S447
- HSPA8 (heat shock protein family A (Hsp70) member 8): S85; S221; S153
- HSPA9 (heat shock protein family A (Hsp70) member 9): S200
- HSPD1 (heat shock protein family D (Hsp60) member 1): S247; S67; T105
- HYPK (huntingtin interacting protein K): S65
- ILF3 (interleukin enhancer binding factor 3): S190
- IMPDH2 (inosine monophosphate dehydrogenase 2): S508
- IRS2 (insulin receptor substrate 2): S30
- KHDRBS1 (KH RNA binding domain containing, signal transduction associated 1): T33
- KPNA2 (karyopherin subunit alpha 2): S88
- KRT18 (keratin 18): S401; S305; T404
- MAP3K20 (mitogen-activated protein kinase kinase kinase 20): S567
- MAPK1IP1L (mitogen-activated protein kinase 1 interacting protein 1 like): S6
- MARCKS (myristoylated alanine rich protein kinase C substrate): S27
- MCM2 (minichromosome maintenance complex component 2): S170
- MSN (moesin): S536
- MYL6 (myosin light chain 6): S135
- MYL6B (myosin light chain 6B): T101
- NACC1 (nucleus accumbens associated 1): S330
- NAP1L1 (nucleosome assembly protein 1 like 1): T64
- NAP1L4 (nucleosome assembly protein 1 like 4): S53; S54
- NHSL3 (NHS like 3): S93
- NME1 (NME/NM23 nucleoside diphosphate kinase 1): S99; T7
- NPM1 (nucleophosmin 1): S43
- NSFL1C (NSFL1 cofactor): S176
- NUDCD1 (NudC domain containing 1): S373
- NUFIP2 (nuclear FMR1 interacting protein 2): S655
- PARP1 (poly(ADP-ribose) polymerase 1): S277
- PCBP1 (poly(rC) binding protein 1): T229
- PDIA3 (protein disulfide isomerase family A member 3): S373
- PDLIM1 (PDZ and LIM domain 1): S133
- PFKP (phosphofructokinase, platelet): S783
- PKM (pyruvate kinase M1/2): S77; T454; T95
- PLA2G4A (phospholipase A2 group IVA): S724
- PLIN3 (perilipin 3): S163
- PPIA (peptidylprolyl isomerase A): S51
- PRDX1 (peroxiredoxin 1): S126
- PRDX6 (peroxiredoxin 6): S186
- PRP4K (pre-mRNA processing factor kinase PRP4K): S580
- Q5VTE0: S224
- RANBP2 (RAN binding protein 2): S14
- RBM39 (RNA binding motif protein 39): S314
- RCN1 (reticulocalbin 1): S55
- RPL10A (ribosomal protein L10a): S3
- RPL5 (ribosomal protein L5): T177
- RPLP2 (ribosomal protein lateral stalk subunit P2): S19
- RPS17 (ribosomal protein S17): T102
- RPS19 (ribosomal protein S19): S93
- RPS28 (ribosomal protein S28): S4
- RPS7 (ribosomal protein S7): S4
- RPSA (ribosomal protein SA): S75
- SART1 (spliceosome associated factor 1, recruiter of U4/U6.U5 tri-snRNP): T430
- SCAMP2 (secretory carrier membrane protein 2): T109
- SERPINH1 (serpin family H member 1): S149
- SET (SET nuclear proto-oncogene): S140; S38; S108
- SHMT1 (serine hydroxymethyltransferase 1): S301
- SHMT2 (serine hydroxymethyltransferase 2): S396
- SMARCE1 (SWI/SNF related BAF chromatin remodeling complex subunit E1): S265
- SMC1A (structural maintenance of chromosomes 1A): S962
- SNU13 (small nuclear ribonucleoprotein 13): S122
- SP100 (SP100 nuclear body protein): S145
- SRRM2 (serine/arginine repetitive matrix 2): S1648
- STAT1 (signal transducer and activator of transcription 1): S640; S12
- STIP1 (stress induced phosphoprotein 1): S42
- TFRC (transferrin receptor): S10; S19
- TIMM44 (translocase of inner mitochondrial membrane 44): S193
- TKT (transketolase): S439
- TMSB10 (thymosin beta 10): S12
- TNPO1 (transportin 1): S331
- TPD52L2 (TPD52 like 2): S152
- TPI1 (triosephosphate isomerase 1): S97; S204; T205
- TPX2 (TPX2 microtubule nucleation factor): S539
- TUBB6 (tubulin beta 6 class V): T72
- UBA1 (ubiquitin like modifier activating enzyme 1): S16
- UBAP2L (ubiquitin associated protein 2 like): S852; S349; S353; T350
- VCP (valosin containing protein): S13
- VIM (vimentin): S438
- YWHAE (tyrosine 3-monooxygenase/tryptophan 5-monooxygenase activation protein epsilon): S213

Kinase: MAP3K11.MLK3 (mitogen-activated protein kinase kinase kinase 11)
